Organism: Homo sapiens
Source: Harmonizome dataset HPO Gene-Disease Associations
Set type: phenotype
Association: gene-phenotype associations by mapping disease genes to disease phenotypes
Measurement: association by data aggregation

Genes (7):
DNAAF1 DNAAF11 DNAAF3 DNAAF5 DNAL1 NME8 ODAD1

Gene list: absent outer dynein arms
Absence of the outer dynein arms of respiratory motile cilia, which normally are situated outside of the peripheral microtubules of motile cilia. This feature is usually appreciated by electron microscopy. (Human Phenotype Ontology, HP_0012256)
Link: http://compbio.charite.de/hpoweb/showterm?id=HP:0012256
